ubiquitin-protein transferase activity
Candidozyma auris, Gene Ontology annotations

Catalysis of the transfer of ubiquitin from one protein to another via the reaction X-Ub + Y = Y-Ub + X, where both X-Ub and Y-Ub are covalent linkages.

Identifier: GO:0004842
Parent terms: is a ubiquitin-like protein transferase activity
Child terms with annotated genes: ubiquitin protein ligase activity (16); ubiquitin conjugating enzyme activity (5)
Aspect: molecular function
Evidence codes: IEA electronic annotation

Genes annotated directly: enables, IEA (24):
CJI97_001821 B9J08_005506 B9J08_004419 B9J08_002868 B9J08_002278 B9J08_004242 CJI97_005156 B9J08_003319 CJI97_001190 B9J08_002091 CJI97_003647 CJI97_001189 B9J08_002649 CJI97_005560 B9J08_003378 B9J08_000741 CJI97_003215 CJI97_005588 CJI97_004307 CJI97_004184 CJI97_000514 B9J08_001302 CJI97_000742 CJI97_004482

Further genes annotated to more specific terms (17):
B9J08_001414, B9J08_001914, B9J08_002341, B9J08_003574, RAD18, B9J08_005477, B9J08_002502, B9J08_002736, B9J08_003689, UBR2, B9J08_002369, B9J08_004647, B9J08_004508, B9J08_002197, B9J08_002749, B9J08_000437, B9J08_004307
